Organism: Homo sapiens
Source: HumanCyc, ConsensusPathDB

Genes (17):
CDA, CMPK1, CMPK2, DCK, DTYMK, NME1, NME1-NME2, NME2, NME2P1, NME3, NME4, NME5, NME6, NME7, TK1, TK2, TYMS

Pathway: superpathway of pyrimidine deoxyribonucleoside salvage
